Set: PMC3348545-NIHMS263168-supplement-3.pdf-268-THYN1 THYN1
Species: Homo sapiens
Database: Enrichr library Rummagene transcription factors
Study: PMC3348545
Set type: gene sets mined from supplementary tables of open-access papers
Resource: https://rummagene.com/

Genes (42):
- SFMBT2 (Scm like with four mbt domains 2)
- ATP5F1C (ATP synthase F1 subunit gamma)
- AKR1C2 (aldo-keto reductase family 1 member C2)
- LARP4B (La ribonucleoprotein 4B)
- IL2RA (interleukin 2 receptor subunit alpha)
- WDR37 (WD repeat domain 37)
- TAF3 (TATA-box binding protein associated factor 3)
- GTPBP4 (GTP binding protein 4)
- AKR1C4 (aldo-keto reductase family 1 member C4)
- TASOR2 (transcription activation suppressor family member 2)
- AKR1C1 (aldo-keto reductase family 1 member C1)
- FBH1 (F-box DNA helicase 1)
- DIP2C (DIP2 acetate--CoA ligase C (putative))
- THYN1 (thymocyte nuclear protein 1)
- CALML5 (calmodulin like 5)
- PITRM1 (pitrilysin metallopeptidase 1)
- PRKCQ (protein kinase C theta)
- GDI2 (GDP dissociation inhibitor 2)
- AKR1E2 (aldo-keto reductase family 1 member E2)
- GLB1L2 (galactosidase beta 1 like 2)
- KIN (Kin17 DNA and RNA binding protein)
- TUBAL3 (tubulin alpha like 3)
- AKR1C3 (aldo-keto reductase family 1 member C3)
- ITIH5 (inter-alpha-trypsin inhibitor heavy chain 5)
- ASB13 (ankyrin repeat and SOCS box containing 13)
- ITIH2 (inter-alpha-trypsin inhibitor heavy chain 2)
- GLB1L3 (galactosidase beta 1 like 3)
- NET1 (neuroepithelial cell transforming 1)
- RBM17 (RNA binding motif protein 17)
- KLF6 (KLF transcription factor 6)
- IL15RA (interleukin 15 receptor subunit alpha)
- ADARB2 (adenosine deaminase RNA specific B2 (inactive))
- PFKFB3 (6-phosphofructo-2-kinase/fructose-2,6-biphosphatase 3)
- UCN3 (urocortin 3)
- ANKRD16 (ankyrin repeat domain 16)
- ACAD8 (acyl-CoA dehydrogenase family member 8)
- ZMYND11 (zinc finger MYND-type containing 11)
- B3GAT1 (beta-1,3-glucuronyltransferase 1)
- PFKP (phosphofructokinase, platelet)
- GATA3 (GATA binding protein 3)
- CALML3 (calmodulin like 3)
- CELF2 (CUGBP Elav-like family member 2)
